ATP-dependent H3-H4 histone complex chaperone activity
Bos taurus, Gene Ontology annotations

A histone chaperone that carries a H3-H4 histone complex, driven by ATP hydrolysis.

Identifier: GO:0140665
Synonyms: H3-H4 dimer loading activity; histone H3-H4 dimer loading activity
Parent terms: is a H3-H4 histone complex chaperone activity; is a ATP-dependent histone chaperone activity
Aspect: molecular function
Evidence codes: IEA electronic annotation

Genes annotated directly (1):
- DAXX (death domain associated protein): enables, IEA
